Organism: Homo sapiens
Source: Harmonizome dataset Reactome Pathways 2024
Set type: pathway
Association: protein-pathway associations from curated pathways
Measurement: association by literature curation

Genes (17):
MAPK1, INHA, SMAD3, MAPK3, FOXH1, INHBB, ACVR2B, DRAP1, SMAD2, ACVR1C, ACVR2A, ACVR1B, TGFBR3, SMAD4, INHBA, FST, FSTL3

Gene list: Signaling by Activin
Link: https://reactome.org/PathwayBrowser/#/R-HSA-1502540
